Organism: Homo sapiens
Source: Harmonizome dataset DISEASES Text-mining Gene-Disease Association Evidence Scores
Set type: disease
Association: gene-disease associations from automated text-mining of biomedical literature
Measurement: association by text-mining

Genes (12):
- MYOG (myogenin)
- MYOD1 (myogenic differentiation 1)
- MB (myoglobin)
- FLI1 (Fli-1 proto-oncogene, ETS transcription factor)
- CALD1 (caldesmon 1)
- MDM2 (MDM2 proto-oncogene)
- FHIT (fragile histidine triad diadenosine triphosphatase)
- NCAM1 (neural cell adhesion molecule 1)
- TP53 (tumor protein p53)
- WT1 (WT1 transcription factor)
- CDK4 (cyclin dependent kinase 4)
- CDKN1A (cyclin dependent kinase inhibitor 1A)

Gene list: malignant mesenchymoma
